# peptidylamidoglycolate lyase activity

Organism: Bos taurus
Source: Gene Ontology annotations
Aspect: molecular function
Evidence codes: IDA direct assay; IEA electronic annotation; ISS sequence or structural similarity

Catalysis of the reaction: peptidylamidoglycolate = peptidyl amide + glyoxylate.

Genes annotated directly (1):
- PAM (peptidylglycine alpha-amidating monooxygenase): enables, IDA PMID:2059626; IEA; ISS

Identifier: GO:0004598
Parent terms: is a amidine-lyase activity; is a catalytic activity, acting on a protein
